Set: abnormality of the pancreas
Species: Homo sapiens
Database: Harmonizome dataset HPO Gene-Disease Associations
Description: An abnormality of the pancreas. (Human Phenotype Ontology, HP_0001732)
Link: http://compbio.charite.de/hpoweb/showterm?id=HP:0001732
Set type: phenotype
Association: gene-phenotype associations by mapping disease genes to disease phenotypes
Measurement: association by data aggregation

Genes (176):
SKIC3, PRPS1, ITS, NEK1, JAG1, IL23R, GPC3, MT-ND6, REG1A, TINF2, GPC4, RMRP, MC1R, CDKN2B, LHX1, PRSS1, TMEM216, PDX1, TMEM67, SLC16A1, CC2D2A, MYCN, PTF1A, HAMP, CDKN2A,
ASXL1, TERC, STX1A, EPCAM, CTC1, MT-CO1, CTNS, ABCB4, MEFV, FOS, PDGFRB, H19, LRP5, MSH6, CDK4, HOXD13, CBS, B9D1, ARX, INSR, TERT, IL12RB2, LPL, CFTR, KCNQ1OT1,
FOXF1, DBT, RTEL1, SMAD4, DKC1, PMS2, MMUT, STK11, BCKDHB, COL14A1, CDKN2C, SLC37A4, KCNJ11, MT-TQ, SLC25A13, BMPR1A, CDC73, PKHD1, TP53, GCK, MT-CO2, AAGAB, TLR4, SKI, SBDS,
RPGRIP1, DYNC2I1, MT-CO3, FGFR2, VHL, MT-TF, WDPCP, CEL, TF, WRAP53, LBR, RECQL4, TGFBR2, USB1, PRDM16, PIK3CA, SEC63, BCKDHA, FAH, TCTN2, KRAS, GABRD, HLA-DPB1, TSC1, MT-ND5,
EIF2AK3, ATP8B1, NPHP3, AP2S1, MKS1, CASR, CAV1, ACTG2, MSH2, RARB, PMS1, POT1, HLA-B, MT-TW, BRCA2, CDKN1C, NOTCH3, DCTN4, AGPAT2, FGFR3, GNA11, LMNA, CTLA4, MT-TH, RPGRIP1L,
BSCL2, PCCB, APOC2, LRRFIP2, SPINK1, STRA6, PRKCSH, CDKN1A, NOP10, KCNAB2, PAX4, TMEM231, MT-TL1, CHEK2, CDKN2D, C4A, CDKN1B, PTPN22, DIS3L2, UBR1, WT1, HJV, TGFB1, MT-TS1, TSC2,
EWSR1, NSD1, STAT4, MT-ND1, RBM8A, SLC7A7, MLH3, HNF1B, MT-TS2, NOD2, MEN1, OFD1, ABCC8, PRTN3, XPNPEP3, MLH1, MDM2, B9D2, G6PC1, NHP2, IL10, CEP290, GATA6, MT-ND4, PCCA,
INS
